# bipolar cell growth

Organism: Schizosaccharomyces pombe
Source: Gene Ontology annotations
Aspect: biological process
Evidence codes: EXP inferred from experiment; IMP mutant phenotype

The process in which a cell irreversibly increases in size along one axis through simultaneous polarized growth from opposite ends of a cell, resulting in morphogenesis of the cell.

Genes annotated directly (2):
- eng2 (endo-1,3(4)-beta-glucanase): involved in, IMP PMID:34504165
- cdc42 (Rho family GTPase Cdc42): involved in, EXP PMID:18328707

Identifier: GO:0042815
Parent terms: is a unidimensional cell growth
